PMC9928584-41556 2022 1059 MOESM3 ESM.xlsx-Table 13-Supplementary Table 13 ETV6-activated Genes Defined By dTAG At 24 Hours ETV6
Homo sapiens, Enrichr library Rummagene transcription factors

Study: PMC9928584
Set type: gene sets mined from supplementary tables of open-access papers
Resource: https://rummagene.com/

Genes (128):
ABHD6, ACP3, ADRB3, AK3, ALG6, ALK, ANTXR1, AOX1, ARID5A, ATP11C, ATP1A1, BMP6, BTG2, CACHD1, CAMK1G, CCND1, CDC42SE2, CDH8, CEBPB, CLIP1, CLMP, CLU, CNNM4, COLGALT2, CSRP1,
CYP26B1, CYP4F22, DGAT2, DGKD, DLC1, DLX5, DLX6, E2F2, ELN, ENPP1, EPB41, ETS2, EXOC6B, EZH2, FAT4, FLOT2, FNBP1, FOS, FSTL1, FZD4, GALNT2, GCNT4, GLG1, GOLM1, HES1,
HLCS, HMGB1, HSPH1, IGF1, IGF2BP1, INTS6, IPO5, ITGA1, ITPRID2, JCAD, KATNB1, KDSR, KHK, LAMB3, LONRF2, LRIG1, MAB21L3, MACROH2A2, MCM4, MEIS1, MLKL, MSC, MSN, MYO10, MYO1D,
NEUROD6, NGFR, OSMR, PAM, PARD6B, PAX7, PCNX1, PGLYRP2, PGM2L1, PHOSPHO1, PKM, PKP1, PNPLA8, POLA1, POU3F2, PPA1, PRRT4, RAB13, RNF141, ROR1, RRM2, S1PR3, SERPINE2, SLC12A6, SLC18B1,
SLC1A3, SLC23A2, SLC26A2, SLC30A3, SLC5A6, SLCO5A1, SNX18, SORD, SSR3, STARD13, STEAP3, SYT12, TAFA5, TIMP1, TIMP3, TIPARP, TMEM171, TMEM87B, TMEM98, TRIM25, TYSND1, UAP1, UNC5D, UNG, USB1,
UTS2B, WDFY2, ZNF704
